HMX3 (H6 family homeobox 3)
Homo sapiens, ChEA3 tissue library, fibroblast

Content: genes co-expressed with the factor in samples of this tissue

Co-expressed genes (300):
DUX4L31, RP11-1152B5.1, RP11-118G23.4, RPL17P35, AC104651.3, RP11-35D5.4, CTC-312O10.2, MTND5P33, RP1-60G11.1, RP13-644M16.3, ADAD1, OR5AM1P, CRISP2, AC022153.1, CXCL1P1, AP000889.2, RP11-119J18.1, RP3-406C18.2, COX6B1P5, RP11-400G3.3, CSNK1G2P1, RP11-12N13.1, SKP1P3, AADACL2, CTB-49A3.1,
AP000445.1, PHB1P21, AC007386.3, DRD5, GAGE13, FLT3, ZNF735, FCRL4, SPRR2G, AC093716.1, DSCAML1, SPA17P1, COL6A4P1, RP11-84O12.3, HMGB1P38, SLC9C2, GRAP2, RPS12P28, PLSCR2, RP11-480N24.4, PPP1R12BP2, DUX4L33, RP11-451F14.1, RP11-165N19.2, RPS21P1,
PSMA2P2, RP11-347C18.4, RP11-77I22.4, FMO3, KERA, POTEM, ZNF679, GIMAP8, SNX18P5, CTA-313A17.2, RP11-144H23.2, SERPINA5, SERPIND1, RAD51AP2, SLC35E1P1, CBY3, CLCA3P, KNOP1P2, CFAP144, TPTE, MAGEC3, ZNF728, IL3, RP11-325L12.5, TVP23BP1,
CCT6P2, IL36RN, MAL, AL590762.6, RP4-603I14.3, SLCO2A1, LRRC9, PDSS1P1, RP11-106M3.2, SLC10A4, DTX4, SPRY3, RP11-341D18.2, TRIM60P18, ACBD6, CFAP47, CD19, RPL7P12, XXBAC-B444P24.10, CTD-2015B23.2, RP11-727F15.14, RPS3P2, RP11-114H24.4, AP000641.1, RPS3AP24,
TRIM60P14, PMP2, DEDD2, BCKDHB, PPAN-P2RY11, MYO3A, FRG1GP, CUX2, CDH22, IL2RB, YWHAEP7, SIX1, AC104532.2, ENPP7P1, UGT2B7, ZNF696, CARD16, RP11-667K14.8, DPEP2, CBX3P4, SPTLC1P3, PCDHB10, MLC1, RPS26P15, HSPBP1,
RPL22P22, AC138645.1, ELAVL4, RP11-262D11.2, KDM4D, JMJD7, SCGB3A1, SLC8A3, AC013470.6, RP11-526D8.7, RP11-927P21.7, C17orf100, CORO1A, LYARP1, RPL12P44, ANKRD53, TCN2, COTL1P2, RP11-476M19.1, ENO4, RELL2, FBXO15, RP1, ACOX2, MGAT3,
RP4-738P11.3, CCDC33, SPRR2E, TRAPPC2P4, FCRL5, PLA1A, ZNF79, NR2E1, CNRIP1, RRP1, CYTH1, SPRY1, RNF208, TTC31, AGAP14P, ZNF821, CBX5P1, SLC35F4, RPL35P1, ARRDC1, RP11-686G8.1, RP11-51O6.1, RNF103-CHMP3, ABCA12, ADGRB3,
SLC66A1, ZNF235, PROZ, IGSF11, B3GNT3, TNFRSF13B, TVP23C-CDRT4, DUSP23, APOBR, DPP10, RADIL, RPL31P59, NANOS3, NGFR, TXNP5, PTP4A3, TSSC4, POF1B, FBXW9, EHD4, RP1-138B7.4, HOXA5, ASCL2, ZC3H12B, HLA-C,
RP11-151H2.3, ESRRG, ASB14, TOR2A, ZPBP2, RPL31P28, ENO2, DRC4, DPP3, GRIP1, NAPRT, CTD-2213F21.1, VPS18, EDEM2, EEF1A2, AC073410.1, RP11-12J10.3, SPSB3, WDR27, GSTT2B, KRT8P3, PANK4, FOLH1, HMX1, HNRNPA1P14,
RPL21P123, RP11-678L1.1, PRAMEF4, RP11-178L8.4, TSHR, SLC67A2, USP43, AC004951.5, POTEG, UROD, AQP11, KRT8P12, RP11-64D22.1, RP11-140L24.3, SETP8, RXFP3, NHLH2, RP11-589M4.4, CACNA1I, LMO1, ALG1L2, MTRNR2L7, CHRD, PPT2-EGFL8, PDE2A,
OSR1, LLNLF-173C4.1, TGIF2, CYCSP22, MCF2, POMT1, CACNG4, GLUD1P3, MAP1LC3A, TDRKH, ZNF71, SLC3A2, RP11-574K11.27, RPL7P1, CYP21A1P, HLA-B, DOLK, APBB1, ASPNAT, TMEM258, AC090602.2, RPL35AP26, ANKRD18A, KAZALD1, PLA2G4B,
MORF4L1P1, RP11-361A23.2, HNRNPA1P68, HACL2, MUL1, EIF5AP4, GPR158, NPC2, CNTNAP5, LRRC4B, COLEC10, DOHH, ELL3, EFCAB9, SURF1, WDR47, ARVCF, RPL23AP64, ATP6V0A1, KCNJ4, EIF1P3, RPL27AP5, SHISA8, IGFBP2, RP11-522B15.1
